phosphatidyltransferase activity
Aspergillus nidulans FGSC A4, Gene Ontology annotations

Catalysis of the reaction involving the transfer of a phosphatidate (otherwise known as diacylglycerol 3-phosphosphate) group.

Identifier: GO:0030572
Parent terms: is a phosphotransferase activity, for other substituted phosphate groups
Child terms with annotated genes: cardiolipin synthase activity (1); cardiolipin synthase (CMP-forming) activity (1)
Aspect: molecular function
Evidence codes: IEA electronic annotation

Genes annotated directly (1):
- ANIA_10699 (IQ calmodulin-binding motif protein): enables, IEA

Further genes annotated to more specific terms (1):
ANIA_06580
